Disease: Meningioma
Species: Homo sapiens
Database: Orphanet rare diseases and associated genes
Description: A rare, mostly benign, neoplastic disease characterized by a primary tumor of the meninges, usually located intracranially (~90%) but spinal meningiomas occur as well. Clinical symptoms relate to the location of the tumor and may include seizures, focal neurological deficits (sensory-motor or visual symptoms, cranial nerve dysfunction), vascular complications (occlusion of cerebral blood vessels, deep venous thrombosis, pulmonary embolism), chronically increased intracranial pressure neurocognitive impairment and/or loss of bladder/anus sphincter control.
Identifier: ORPHA:2495
Parent terms: is a Tumor of meninges; is a Pituitary hormone deficiency of tumoral origin

Associated genes (11):
- TERT (telomerase reverse transcriptase): disease-causing somatic mutation(s), PMID:29216385 PMID:29312603
- NF2 (NF2, moesin-ezrin-radixin like (MERLIN) tumor suppressor): disease-causing somatic mutation(s), PMID:8162072
- SUFU (SUFU negative regulator of hedgehog signaling): disease-causing germline mutation(s), PMID:22958902
- PDGFB (platelet derived growth factor subunit B): disease-causing germline mutation(s), PMID:2212004
- AKT1 (AKT serine/threonine kinase 1): disease-causing germline mutation(s), PMID:31750041
- SMARCE1 (SWI/SNF related BAF chromatin remodeling complex subunit E1): disease-causing germline mutation(s) (loss of function), PMID:23377182
- TRAF7 (TNF receptor associated factor 7): disease-causing somatic mutation(s), PMID:23334667 PMID:23348505
- SMARCB1 (SWI/SNF related BAF chromatin remodeling complex subunit B1): disease-causing germline mutation(s), PMID:20930055
- SMO (smoothened, frizzled class receptor): disease-causing somatic mutation(s), PMID:23334667 PMID:23348505
- PIK3CA (phosphatidylinositol-4,5-bisphosphate 3-kinase catalytic subunit alpha): disease-causing somatic mutation(s), PMID:26826201
- BAP1 (BRCA1 associated deubiquitinase 1): disease-causing germline mutation(s), PMID:28170043 | disease-causing somatic mutation(s), PMID:28170043
